Organism: Xenopus tropicalis
Source: Alliance of Genome Resources disease annotations
Evidence codes: IEA electronic annotation

Associated genes (1):
- slc37a4 (solute carrier family 37 member 4): implicated via orthology, IEA based on SLC37A4 (Hsa)

Disease: glycogen storage disease Ic
A glycogen storage disease I that has material basis in homozygous or compound heterozygous mutation in the G6PT1 gene (SLC37A4), which encodes glucose-6-phosphate translocase, on chromosome 11q23. G6PT1 is also the site of the defect in glycogen storage disease Ib.
Identifier: DOID:0081331
Synonyms: GSD1C; GSD IC
Parent terms: is a autosomal recessive disease; is a glycogen storage disease I
